GO term: calcium,diacylglycerol-dependent serine/threonine kinase activity
Species: Xenopus tropicalis
Database: Gene Ontology annotations
Description: Calcium-dependent catalysis of the reaction: ATP + a protein = ADP + a phosphoprotein. This reaction is activated in the presence of diacylglycerol and calcium.
Identifier: GO:0004698
Synonyms: calcium-dependent PKC activity; conventional protein kinase C activity
Parent terms: is a diacylglycerol-dependent serine/threonine kinase activity; is a calcium-dependent protein serine/threonine kinase activity
Aspect: molecular function
Evidence codes: ISS sequence or structural similarity

Genes annotated directly (1):
- prkcb (protein kinase C beta): enables, ISS
